Disease: peeling skin syndrome 5
Species: Rattus norvegicus
Database: Alliance of Genome Resources disease annotations
Description: A peeling skin syndrome that has material basis in homozygous mutation in the SERPINB8 gene on chromosome 18q22.1.
Identifier: DOID:0070524
Synonyms: PSS5; SERPINB8-RELATED CONDITION
Parent terms: is a peeling skin syndrome
Evidence codes: IEA electronic annotation

Associated genes (1):
- Serpinb8 (serpin family B member 8): implicated via orthology, IEA based on SERPINB8 (Hsa)
